# regulation of modification of synapse structure, modulating synaptic transmission

Organism: Rattus norvegicus
Source: Gene Ontology annotations
Aspect: biological process
Evidence codes: ISO sequence orthology

Any process that regulates the modification of synaptic structure and as a result regulates synaptic transmission.

Genes annotated directly (2):
- Kif5b (kinesin family member 5B): involved in, ISO
- Zdhhc17 (zDHHC palmitoyltransferase 17): involved in, ISO

Identifier: GO:0098987
Parent terms: is a modulation of chemical synaptic transmission; is a regulation of modification of synaptic structure
